protein import into peroxisome matrix, docking
Danio rerio, Gene Ontology annotations

The process in which a complex formed of a peroxisome targeting sequence (PTS) receptor bound to a PTS-bearing protein docks with translocation machinery in the peroxisomal membrane.

Identifier: GO:0016560
Synonyms: peroxisome matrix protein import, docking; protein docking during peroxisome matrix protein import; protein docking during protein import into peroxisome matrix; protein docking during protein transport into peroxisome matrix; protein transport into peroxisome matrix, docking
Parent terms: is a intracellular protein localization; part of protein import into peroxisome matrix
Aspect: biological process
Evidence codes: IBA biological aspect of ancestor; IEA electronic annotation

Genes annotated directly (2):
- pex5lb (peroxisomal biogenesis factor 5-like b): involved in, IBA
- pex14 (peroxisomal biogenesis factor 14): involved in, IEA
